Neoplastic Cell Transformation
Rattus norvegicus, Rat Genome Database disease ontology annotations

Cell changes manifested by escape from control mechanisms, increased growth potential, alterations in the cell surface, karyotypic abnormalities, morphological and biochemical deviations from the norm, and other attributes conferring the ability to invade, metastasize, and kill.

Identifier: DOID:9007608
Synonyms: ACTFS; Cell Neoplastic Transformations; tumorigenic transformation; tumorigenic transformations
Parent terms: is a Carcinogenesis
Child terms with annotated genes: Blast Crisis (6)
Evidence codes: ISO sequence orthology

Genes annotated directly (145):
- Actg1 (actin, gamma 1): ISO from CTD PMID:25401301
- Akr1c1 (aldo-keto reductase family 1, member C1): ISO from CTD PMID:19696165
- Akr1c2 (aldo-keto reductase family 1, member C2): ISO from CTD PMID:19696165
- Akr1c3 (aldo-keto reductase family 1, member C3): ISO from CTD PMID:19696165
- Aldh1a1 (aldehyde dehydrogenase 1 family, member A1): ISO from CTD PMID:26783756
- Alk (ALK receptor tyrosine kinase): ISO from CTD PMID:22286764
- Apc (APC regulator of WNT signaling pathway): ISO from CTD PMID:19092804
- Arl6ip5 (ARF like GTPase 6 interacting protein 5): ISO from CTD PMID:29545876
- Atf3 (activating transcription factor 3): ISO from CTD PMID:34364923
- Bcl2 (BCL2, apoptosis regulator): ISO from CTD PMID:22666341
- Brca1 (BRCA1, DNA repair associated): ISO from CTD PMID:22048643
- Cat (catalase): ISO from CTD PMID:20516118
- Ccnd1 (cyclin D1): ISO from CTD PMID:21726611
- Cd34 (CD34 molecule): ISO from CTD PMID:22011395
- Cdh1 (cadherin 1): ISO from CTD PMID:24014025
- Cdkl2 (cyclin dependent kinase like 2): ISO from CTD PMID:25333262
- Chrna9 (cholinergic receptor nicotinic alpha 9 subunit): ISO from CTD PMID:30259641
- Cldn1 (claudin 1): ISO from CTD PMID:24014025
- Ctbp2 (C-terminal binding protein 2): ISO from CTD PMID:28414304
- Ctnnb1 (catenin beta 1): ISO from CTD PMID:29626521
- Ctnnd2 (catenin delta 2): ISO from CTD PMID:23917401
- Cxcr4 (C-X-C motif chemokine receptor 4): ISO from CTD PMID:23743303
- Cyp2a1 (cytochrome P450, family 2, subfamily a, polypeptide 1): ISO from CTD PMID:26084420
- E4f1 (E4F transcription factor 1): ISO from CTD PMID:30506647
- Ebf1 (EBF transcription factor 1): ISO from CTD PMID:24362818
- Edn1 (endothelin 1): ISO from CTD PMID:25194819
- Egf (epidermal growth factor): ISO from CTD PMID:12687016
- Ehmt2 (euchromatic histone lysine methyltransferase 2): ISO from CTD PMID:29391238
- Eif3i (eukaryotic translation initiation factor 3, subunit I): ISO from CTD PMID:11830523
- Eno2 (enolase 2): ISO from CTD PMID:22613180
- Epas1 (endothelial PAS domain protein 1): ISO from CTD PMID:23333640
- Errfi1 (ERBB receptor feedback inhibitor 1): ISO from CTD PMID:28688920
- Esr1 (estrogen receptor 1): ISO from CTD PMID:24014025
- Esr2 (estrogen receptor 2): ISO from CTD PMID:22398780
- Ezh2 (enhancer of zeste 2 polycomb repressive complex 2 subunit): ISO from CTD PMID:29391238
- Fn1 (fibronectin 1): ISO from CTD PMID:24014025
- Fos (Fos proto-oncogene, AP-1 transcription factor subunit): ISO from CTD PMID:8777434
- Foxa1 (forkhead box A1): ISO from CTD PMID:32717239
- Gclc (glutamate-cysteine ligase, catalytic subunit): ISO from CTD PMID:30940545
- Git1 (GIT ArfGAP 1): ISO from CTD PMID:28100775
- Gsk3b (glycogen synthase kinase 3 beta): ISO from CTD PMID:29626521
- H19 (H19 imprinted maternally expressed transcript): ISO from CTD PMID:32739445
- Hif1a (hypoxia inducible factor 1 subunit alpha): ISO from CTD PMID:29501572
- Hmgn1 (high mobility group nucleosome binding domain 1): ISO from CTD PMID:24747640
- Hras (HRas proto-oncogene, GTPase): ISO from CTD PMID:12115494
- Igbp1 (immunoglobulin binding protein 1): ISO from CTD PMID:21339737
- Igf1r (insulin-like growth factor 1 receptor): ISO from CTD PMID:23748240
- Igf2bp1 (insulin-like growth factor 2 mRNA binding protein 1): ISO from CTD PMID:34974052
- Il6 (interleukin 6): ISO from CTD PMID:23593346
- Il7r (interleukin 7 receptor): ISO from CTD PMID:21892159
- Irs1 (insulin receptor substrate 1): ISO from CTD PMID:23748240
- Jak2 (Janus kinase 2): ISO from CTD PMID:35568132
- Jun (Jun proto-oncogene, AP-1 transcription factor subunit): ISO from CTD PMID:21726611
- Kcnd2 (potassium voltage-gated channel subfamily D member 2): ISO from CTD PMID:34418280
- Kcnh2 (potassium voltage-gated channel subfamily H member 2): ISO from CTD PMID:24830940
- Kras (KRAS proto-oncogene, GTPase): ISO from CTD PMID:27510461
- Krt14 (keratin 14): ISO from CTD PMID:22011395
- Krt15 (keratin 15): ISO from CTD PMID:22011395
- Krt19 (keratin 19): ISO from CTD PMID:22011395
- Krt5 (keratin 5): ISO from CTD PMID:22011395
- Lgals3 (galectin 3): ISO from CTD PMID:16322222
- Lin28a (lin-28 RNA binding posttranscriptional regulator A): ISO from CTD PMID:19483683
- Lin28b (lin-28 RNA binding posttranscriptional regulator B): ISO from CTD PMID:19483683
- Loxl2 (lysyl oxidase-like 2): ISO from CTD PMID:24014025
- Mapk8 (mitogen-activated protein kinase 8): ISO from CTD PMID:21726611
- Mdm2 (MDM2 proto-oncogene): ISO from OMIM; ISO from CTD PMID:15550242
- Meg3 (maternally expressed 3): ISO from CTD PMID:34520792
- Mir106a (microRNA 106a): ISO from CTD PMID:20889678
- Mir143 (microRNA 143): ISO from CTD PMID:26721309
- Mir146a (microRNA 146a): ISO from CTD PMID:22048643
- Mir155 (microRNA 155): ISO from CTD PMID:28688901
- Mir15b (microRNA 15b): ISO from CTD PMID:22048643
- Mir185 (microRNA 185): ISO from CTD PMID:22048643
- Mir190a (microRNA 190a): ISO from CTD PMID:21750348
- Mir191 (microRNA 191): ISO from CTD PMID:22048643
- Mir200b (microRNA 200b): ISO from CTD PMID:21292642
- Mir205 (microRNA 205): ISO from CTD PMID:22048643
- Mir21 (microRNA 21): ISO from CTD PMID:26101800
- Mir221 (microRNA 221): ISO from CTD PMID:22048643
- Mir25 (microRNA 25): ISO from CTD PMID:22048643
- Mir29a (microRNA 29a): ISO from CTD PMID:22048643
- Mir30d (microRNA 30d): ISO from CTD PMID:22048643
- Mir320a (microRNA 320a): ISO from CTD PMID:22048643
- Mir34b (microRNA 34b): ISO from CTD PMID:21339737
- Mir34c (microRNA 34c): ISO from CTD PMID:24362009
- Mir374b (microRNA 374b): ISO from CTD PMID:22048643
- Mir877 (microRNA 877): ISO from CTD PMID:22048643
- Mir92b (microRNA 92b): ISO from CTD PMID:22048643
- Mir99b (microRNA 99b): ISO from CTD PMID:22048643
- Mirlet7c-1 (microRNA let-7c): ISO from CTD PMID:24704393
- Mitf (melanocyte inducing transcription factor): ISO from CTD PMID:25401301
- Mmp14 (matrix metallopeptidase 14): ISO from CTD PMID:23804419
- Mmp9 (matrix metallopeptidase 9): ISO from CTD PMID:14700523
- Muc1 (mucin 1, cell surface associated): ISO from CTD PMID:22457794
- Myc (MYC proto-oncogene, bHLH transcription factor): ISO from CTD PMID:12115494
- Mycn (MYCN proto-oncogene, bHLH transcription factor): ISO from CTD PMID:22286764
- Myd88 (MYD88, innate immune signal transduction adaptor): ISO from CTD PMID:24362818
- Nanog (Nanog homeobox): ISO from CTD PMID:29626521
- Ncf1 (neutrophil cytosolic factor 1): ISO from CTD PMID:21742780
- Nfe2l2 (NFE2 like bZIP transcription factor 2): ISO from CTD PMID:35124418
- Nfkb1 (nuclear factor kappa B subunit 1): ISO from CTD PMID:20516118
- Nos2 (nitric oxide synthase 2): ISO from CTD PMID:14700523
- Notch1 (notch receptor 1): ISO from CTD PMID:22011395
- Nrg1 (neuregulin 1): ISO from CTD PMID:19617202
- Nsd2 (nuclear receptor binding SET domain protein 2): ISO from CTD PMID:24076604
- Nt5e (5' nucleotidase, ecto): ISO from CTD PMID:34773529
- Ocln (occludin): ISO from CTD PMID:24014025
- Parg (poly (ADP-ribose) glycohydrolase): ISO from CTD PMID:25628927
- Parp1 (poly (ADP-ribose) polymerase 1): ISO from CTD PMID:33771647
- Pdcd4 (programmed cell death 4): ISO from CTD PMID:27323401
- Pgbd5 (piggyBac transposable element derived 5): ISO from CTD PMID:28504702
- Phgdh (phosphoglycerate dehydrogenase): ISO from CTD PMID:21804546
- Phlpp1 (PH domain and leucine rich repeat protein phosphatase 1): ISO from CTD PMID:21750348
- Pim1 (Pim-1 proto-oncogene, serine/threonine kinase): ISO from CTD PMID:23565217
- Por (cytochrome p450 oxidoreductase): ISO from CTD PMID:15089088
- Prom1 (prominin 1): ISO from CTD PMID:29626521
- Pten (phosphatase and tensin homolog): ISO from CTD PMID:28823542
- Ptk2 (protein tyrosine kinase 2): ISO from CTD PMID:23804419
- Pxn (paxillin): ISO from CTD PMID:28100775
- Rac1 (Rac family small GTPase 1): ISO from CTD PMID:22011395
- Rela (RELA proto-oncogene, NF-kB subunit): ISO from CTD PMID:23069812
- Satb2 (SATB homeobox 2): ISO from CTD PMID:26780400
- Slc16a1 (solute carrier family 16 member 1): ISO from CTD PMID:11953883
- Slc2a1 (solute carrier family 2 member 1): ISO from CTD PMID:11953883
- Slc40a1 (solute carrier family 40 member 1): ISO from CTD PMID:21785164
- Snai1 (snail family transcriptional repressor 1): ISO from CTD PMID:24014025
- Sod1 (superoxide dismutase 1): ISO from CTD PMID:21742780
- Sod2 (superoxide dismutase 2): ISO from CTD PMID:20516118
- Sp1 (Sp1 transcription factor): ISO from CTD PMID:22009531
- Stat3 (signal transducer and activator of transcription 3): ISO from CTD PMID:25970160
- Suv39h1 (SUV39H1 histone lysine methyltransferase): ISO from CTD PMID:29391238
- Suv39h1-ps1 (SUV39H1 histone lysine methyltransferase, pseudogene 1): ISO from CTD PMID:29391238
- Tfrc (transferrin receptor): ISO from CTD PMID:21785164
- Tgfb1 (transforming growth factor, beta 1): ISO from CTD PMID:20172950
- Tlx1 (T-cell leukemia, homeobox 1): ISO from CTD PMID:20972433
- Tnfaip3 (TNF alpha induced protein 3): ISO from CTD PMID:24362818
- Tp53 (tumor protein p53): ISO from CTD PMID:15550242; ISO from CTD PMID:22009531
- Tp63 (tumor protein p63): ISO from CTD PMID:22011395
- Tsc22d1 (TSC22 domain family, member 1): ISO from CTD PMID:15089088
- Vegfa (vascular endothelial growth factor A): ISO from CTD PMID:30090327
- Vim (vimentin): ISO from CTD PMID:24014025
- Wfdc21 (WAP four-disulfide core domain 21): ISO from CTD PMID:34953898
- Wnt5a (Wnt family member 5A): ISO from CTD PMID:19061910
- Zeb1 (zinc finger E-box binding homeobox 1): ISO from CTD PMID:21954225
- Zeb2 (zinc finger E-box binding homeobox 2): ISO from CTD PMID:21954225

Further genes annotated to more specific terms (5):
Aicda, Bcr, Hmox1, Mir150, Tcn2
